L-fucose metabolic process
Homo sapiens, Harmonizome dataset GO Biological Process Annotations 2023

The chemical reactions and pathways involving L-fucose, 6-deoxy-L-galactose, a sugar that occurs in fucans, a class of polysaccharides in seaweeds, especially Fucus species, and in the cell wall matrix of higher plants. (Gene Ontology, GO_0042354)

Link: http://amigo.geneontology.org/amigo/term/GO_0042354
Set type: biological process
Association: gene-biological process associations from curated gene annotations
Measurement: association by literature curation

Genes (9):
FUT1, FUT2, FUT4, FUT5, FUT6, FUT7, FUT8, FUT9, POFUT3
